Organism: Schizosaccharomyces pombe
Source: PomBase single-locus phenotype annotations

Genes whose perturbation gives this phenotype (1):
- SPOM_SPCC417.09C (transcription factor): sdr1delta (deletion, Western blot assay) PMID:39105351

Phenotype: normal RNA level during sulfur starvation
A cell phenotype in which the amount of RNA measured in a cell that is subject to sulfur starvation is normal (i.e. indistinguishable from wild type). Total RNA or a specific RNA, such as the mRNA transcribed from a gene of interest, may be affected.
Identifier: FYPO:0008318
Parent terms: is a normal RNA level
